microRNA set: ACCCAUU
Species: Sus scrofa
Database: miEAA, miRBase Seed family mature

microRNAs (1):
- ssc-miR-660
